chromophobe renal cell carcinoma
Xenopus laevis, Alliance of Genome Resources disease annotations

A renal cell carcinoma that has material basis in chromophobe cell that appear pale when viewed under microscope, but that are larger and display different features than clear cells.

Identifier: DOID:4471
Synonyms: chromophobe adenocarcinoma; chromophobe carcinoma of kidney; kidney chromophobe; renal cell carcinoma, chromophobe cell
Parent terms: is a renal cell carcinoma
Evidence codes: IEA electronic annotation

Associated genes (2):
- hnf1a.S (HNF1 homeobox A S homeolog): marker via orthology, IEA based on HNF1A (Hsa)
- hnf1a.L (HNF1 homeobox A L homeolog): marker via orthology, IEA based on HNF1A (Hsa)
